vcam1
Homo sapiens, Harmonizome dataset GeneRIF Biological Term Annotations

vascular cell adhesion molecule 1. This gene is a member of the Ig superfamily and encodes a cell surface sialoglycoprotein expressed by cytokine-activated endothelium. This type I membrane protein mediates leukocyte-endothelial cell adhesion and signal transduction, and may play a role in the development of artherosclerosis and rheumatoid arthritis. Three alternatively spliced transcripts encoding different isoforms have been described for this gene. [provided by RefSeq, Dec 2010] (NCBI Entrez Gene Database, 7412)

Set type: biological term
Association: gene-biological term associations from literature-supported statements describing functions of genes
Measurement: association by literature curation

Genes (105):
- ADIPOQ (adiponectin, C1Q and collagen domain containing)
- ADIPOR1 (adiponectin receptor 1)
- AKT1 (AKT serine/threonine kinase 1)
- ANG (angiogenin)
- ANGPT1 (angiopoietin 1)
- ARG2 (arginase 2)
- B2M (beta-2-microglobulin)
- BDNF (brain derived neurotrophic factor)
- CAMK2A (calcium/calmodulin dependent protein kinase II alpha)
- CAV1 (caveolin 1)
- CCL11 (C-C motif chemokine ligand 11)
- CCL2 (C-C motif chemokine ligand 2)
- CCL5 (C-C motif chemokine ligand 5)
- CCN4 (cellular communication network factor 4)
- CCR2 (C-C motif chemokine receptor 2)
- CD14 (CD14 molecule)
- CD151 (CD151 molecule (Raph blood group))
- CD36 (CD36 molecule (CD36 blood group))
- CD40LG (CD40 ligand)
- CD44 (CD44 molecule (IN blood group))
- CD9 (CD9 molecule)
- CDH2 (cadherin 2)
- CRP (C-reactive protein)
- CSF1 (colony stimulating factor 1)
- CSF3 (colony stimulating factor 3)
- CSK (C-terminal Src kinase)
- CUL5 (cullin 5)
- CXCL8 (C-X-C motif chemokine ligand 8)
- DOCK2 (dedicator of cytokinesis 2)
- DUSP16 (dual specificity phosphatase 16)
- EGF (epidermal growth factor)
- EPAS1 (endothelial PAS domain protein 1)
- EPCAM (epithelial cell adhesion molecule)
- ESR1 (estrogen receptor 1)
- F2 (coagulation factor II, thrombin)
- F2RL1 (F2R like trypsin receptor 1)
- FAS (Fas cell surface death receptor)
- GATA6 (GATA binding protein 6)
- GPX1 (glutathione peroxidase 1)
- GSK3B (glycogen synthase kinase 3 beta)
- HBA1 (hemoglobin subunit alpha 1)
- HDAC3 (histone deacetylase 3)
- HDAC4 (histone deacetylase 4)
- HGF (hepatocyte growth factor)
- HIF1A (hypoxia inducible factor 1 subunit alpha)
- HMGCR (3-hydroxy-3-methylglutaryl-CoA reductase)
- HMOX1 (heme oxygenase 1)
- ICAM1 (intercellular adhesion molecule 1)
- IL10 (interleukin 10)
- IL19 (interleukin 19)
- IL6 (interleukin 6)
- IRF1 (interferon regulatory factor 1)
- ITGA4 (integrin subunit alpha 4)
- ITGAL (integrin subunit alpha L)
- ITGAX (integrin subunit alpha X)
- ITGB1 (integrin subunit beta 1)
- ITGB2 (integrin subunit beta 2)
- ITLN1 (intelectin 1)
- LEP (leptin)
- MAPK1 (mitogen-activated protein kinase 1)
- MAPK14 (mitogen-activated protein kinase 14)
- MAPK3 (mitogen-activated protein kinase 3)
- MAPK7 (mitogen-activated protein kinase 7)
- MAPK8 (mitogen-activated protein kinase 8)
- MAPK9 (mitogen-activated protein kinase 9)
- MIF (macrophage migration inhibitory factor)
- MIR126 (microRNA 126)
- MMP2 (matrix metallopeptidase 2)
- MMP9 (matrix metallopeptidase 9)
- NFE2L2 (NFE2 like bZIP transcription factor 2)
- NFKB1 (nuclear factor kappa B subunit 1)
- NOS3 (nitric oxide synthase 3)
- NR4A1 (nuclear receptor subfamily 4 group A member 1)
- OLR1 (oxidized low density lipoprotein receptor 1)
- P2RY2 (purinergic receptor P2Y2)
- PARP1 (poly(ADP-ribose) polymerase 1)
- PDGFRB (platelet derived growth factor receptor beta)
- PINK1 (PTEN induced kinase 1)
- PLAUR (plasminogen activator, urokinase receptor)
- PPARG (peroxisome proliferator activated receptor gamma)
- PRKCA (protein kinase C alpha)
- PRKCD (protein kinase C delta)
- PRKCZ (protein kinase C zeta)
- PRKDC (protein kinase, DNA-activated, catalytic subunit)
- PTEN (phosphatase and tensin homolog)
- PTGS2 (prostaglandin-endoperoxide synthase 2)
- PTK2 (protein tyrosine kinase 2)
- PTPN1 (protein tyrosine phosphatase non-receptor type 1)
- RELA (RELA proto-oncogene, NF-kB subunit)
- RETN (resistin)
- ROCK1 (Rho associated coiled-coil containing protein kinase 1)
- ROCK2 (Rho associated coiled-coil containing protein kinase 2)
- RORA (RAR related orphan receptor A)
- SELE (selectin E)
- SELP (selectin P)
- SELPLG (selectin P ligand)
- SERPINE1 (serpin family E member 1)
- SPHK1 (sphingosine kinase 1)
- SRC (SRC proto-oncogene, non-receptor tyrosine kinase)
- TLN1 (talin 1)
- TLR4 (toll like receptor 4)
- TNF (tumor necrosis factor)
- TRPC3 (transient receptor potential cation channel subfamily C member 3)
- VCAM1 (vascular cell adhesion molecule 1)
- VEGFA (vascular endothelial growth factor A)
